# positive regulation of non-canonical Wnt signaling pathway

Organism: Rattus norvegicus
Source: Gene Ontology annotations
Aspect: biological process
Evidence codes: IEA electronic annotation; ISO sequence orthology

Any process that activates or increases the frequency, rate or extent of non-canonical Wnt-activated signaling pathway.

Genes annotated directly (2):
- Rspo1 (R-spondin 1): acts upstream of or within, ISO
- Rspo3 (R-spondin 3): involved in, IEA; ISO

Genes annotated directly: involved in, ISO (4):
Sfrp1, Csnk1e, Csnk1d, Wnt5a

Further genes annotated to more specific terms (7):
Abl1 Abl2 Ankrd6 Dab2 Gpc3 Mllt3 Plekha4

Identifier: GO:2000052
Synonyms: positive regulation of beta-catenin-independent Wnt receptor signaling pathway; positive regulation of non-canonical Wnt receptor signaling pathway; positive regulation of non-canonical Wnt receptor signalling pathway; positive regulation of non-canonical Wnt-activated signaling pathway
Parent terms: is a positive regulation of Wnt signaling pathway; is a regulation of non-canonical Wnt signaling pathway
Regulates: positively regulates non-canonical Wnt signaling pathway
Child terms with annotated genes: positive regulation of Wnt signaling pathway, planar cell polarity pathway (7)
